Phenotype: embryonic abdominal dorsal sensory organ precursor cluster
Species: Drosophila melanogaster
Database: FlyBase phenotype annotations (phenotypic class, or the anatomical structure affected)
Description: Any embryonic dorsal sensory organ precursor cluster (FBbt:00059182) that is part of some abdominal segment (FBbt:00000021).
Identifier: FBbt:00001190
Parent terms: is a embryonic dorsal sensory organ precursor cluster; part of embryonic abdominal segment; part of embryonic nervous system of abdomen

Genes whose perturbation gives this phenotype (8):
- amos (absent MD neurons and olfactory sensilla): amos<Tft-RM11> PMID:12702684; amos<Tft> PMID:12702684
- chn (charlatan): chn<ECJ1> PMID:15703278
- ham (hamlet): ham<1> PMID:12193790
- robo1 (roundabout 1): robo1<1> PMID:18817767
- shn (schnurri): shn<k00401> PMID:12117808; shn<1> PMID:12117808; shn<k04412> PMID:12117808
- sli (slit): sli<2> PMID:18817767
- sog (short gastrulation): sog<supersog1.hs> PMID:12117808
- TBPH (TAR DNA-binding protein-43 homolog): TBPH<Q367X> (embryonic stage) PMID:23042786
